Organism: Homo sapiens
Source: PanelApp Australia gene panels (green: diagnostic grade; amber: borderline; red: low evidence)

Genes on the panel (52):
- ABCB7 (ATP binding cassette subfamily B member 7): green, (x-linked; 301310 Anemia, sideroblastic, with ataxia) PMID:10196363 PMID:30401706
- ALAS2 (5'-aminolevulinate synthase 2): green, (x-linked; 300752 Protoporphyria, erythropoietic, X-linked; Sideroblastic anaemia - increased serum ferritin) PMID:24003969 PMID:30401706
- AP1S1 (adaptor related protein complex 1 subunit sigma 1): green, (biallelic; MEDNIK syndrome MONDO:0012251; Disorders of copper metabolism) PMID:31399000
- ATP7A (ATPase copper transporting alpha): green, (x-linked; Disorders of copper metabolism; Menkes disease MONDO:0010651, occipital Horn Syndrome (OHS, OMIM #304150), X-linked distal spinal muscular atrophy-3 (SMAX3, OMI)
- ATP7B (ATPase copper transporting beta): green, (biallelic; 277900 WILSON DISEASE) PMID:24002824 PMID:18210110
- BMP6 (bone morphogenetic protein 6): amber, (monoallelic; {Iron overload, susceptibility to} 620121) PMID:26582087
- CLDN10 (claudin 10): green, (biallelic; Disorders of magnesium metabolism; HELIX syndrome MONDO:0060564) PMID:28686597
- CLDN16 (claudin 16): green, (biallelic; Disorders of magnesium metabolism; renal hypomagnesemia 3 MONDO:0009550)
- CLDN19 (claudin 19): green, (biallelic; Disorders of magnesium metabolism; renal hypomagnesemia 5 with ocular involvement MONDO:0009548)
- CNNM2 (cyclin and CBS domain divalent metal cation transport mediator 2): green, (both monoallelic and biallelic (but biallelic mutations cause a more severe disease form); renal hypomagnesemia 6 MONDO:0013480; Disorders of magnesium metabolism)
- CP (ceruloplasmin): green, (biallelic; 604290 ACERULOPLASMINEMIA; 604290 Hemosiderosis, systemic, due to aceruloplasminemia) PMID:15338274
- CYBRD1 (cytochrome b reductase 1): red, (monoallelic; Iron metabolism disease, MONDO:0002279, CYBRD1-related) PMID:15338274 PMID:27884173
- FECH (ferrochelatase): amber, (biallelic; EPP1; 177000 PROTOPORPHYRIA, ERYTHROPOIETIC, 1) PMID:20857522 PMID:26387792
- FTH1 (ferritin heavy chain 1): red, (monoallelic; Hemochromatosis, type 5, MIM#	615517) PMID:11389486
- FTL (ferritin light chain): green, (monoallelic; 606159 NEURODEGENERATION WITH BRAIN IRON ACCUMULATION 3; LFTD) PMID:23940258 PMID:18413574
- FXYD2 (FXYD domain containing ion transport regulator 2): amber, (monoallelic; Renal hypomagnesemia 2 MONDO:0007937, Disorders of magnesium metabolism)
- GBA1 (glucosylceramidase beta 1): green, (biallelic; 230800 Gaucher disease, type I; 230900 Gaucher disease, type II) PMID:27265538 PMID:27816428
- GLRX5 (glutaredoxin 5): green, (biallelic; 616860 Anemia, sideroblastic, 3, pyridoxine-refractory; Sideroblastic anaemia - increased serum ferritin) PMID:24003969 PMID:30401706
- GPHN (gephyrin): green, (biallelic; Disorders of molybdenum cofactor metabolism; sulfite oxidase deficiency due to molybdenum cofactor deficiency type C MONDO:0014212)
- HAMP (hepcidin antimicrobial peptide): green, (biallelic; 613313 Hemochromatosis, type 2B; 613313 HEMOCHROMATOSIS, TYPE 2B) PMID:12915468 PMID:15198949
- HEPH (hephaestin): red, (x-linked; Iron metabolism defect) PMID:30182051 PMID:30060949
- HEPHL1 (hephaestin like 1): red, (biallelic; pili torti-developmental delay-neurological abnormalities syndrome MONDO:0009871) PMID:31125343
- HFE (homeostatic iron regulator): green, (biallelic; 235200 Hemochromatosis; 235200 HEMOCHROMATOSIS, TYPE 1) PMID:18199861
- HJV (hemojuvelin BMP co-receptor): green, (biallelic; HFE2A; 602390 HEMOCHROMATOSIS, TYPE 2A) PMID:14982873
- KCNJ10 (potassium inwardly rectifying channel subfamily J member 10): green, (biallelic; EAST syndrome MONDO:0013005, SESAME syndrome, MIM# 612780; Disorders of magnesium metabolism)
- MOCOS (molybdenum cofactor sulfurase): green, (biallelic; Disorders of molybdenum cofactor metabolism; xanthinuria type II MONDO:0011346)
- MOCS1 (molybdenum cofactor synthesis 1): green, (biallelic; Disorders of molybdenum cofactor metabolism; sulfite oxidase deficiency due to molybdenum cofactor deficiency type A MONDO:0009643)
- MOCS2 (molybdenum cofactor synthesis 2): green, (biallelic; sulfite oxidase deficiency due to molybdenum cofactor deficiency type B MONDO:0009644; Disorders of molybdenum cofactor metabolism)
- PIGA (phosphatidylinositol glycan anchor biosynthesis class A): green, (x-linked; Neurodevelopmental disorder with epilepsy and hemochromatosis, MIM# 301072) PMID:34875027
- RNF43 (ring finger protein 43): red, (biallelic; Hereditary haemochromatosis, MONDO:0006507, RNF43-related) PMID:41024252
- SECISBP2 (SECIS binding protein 2): green, (biallelic; thyroid hormone metabolism, abnormal 1 MONDO:0800046; Other disorders of trace element metabolism)
- SEPSECS (Sep (O-phosphoserine) tRNA:Sec (selenocysteine) tRNA synthase): green, (biallelic; pontocerebellar hypoplasia type 2D MONDO:0013438; Other disorders of trace element metabolism)
- SLC11A2 (solute carrier family 11 member 2): green, (biallelic; AHMIO1; 206100 Anemia, hypochromic microcytic, with iron overload 1) PMID:16439678 PMID:15459009
- SLC12A3 (solute carrier family 12 member 3): green, (biallelic; Disorders of magnesium metabolism; Gitelman syndrome MONDO:0009904)
- SLC25A38 (solute carrier family 25 member 38): green, (biallelic; 205950 Anemia, sideroblastic, 2, pyridoxine-refractory; Sideroblastic anaemia - increased serum ferritin) PMID:21393332 PMID:19412178
- SLC30A10 (solute carrier family 30 member 10): green, (biallelic; hypermanganesemia syndrome MONDO:0013208; Disorders of magnesium metabolism)
- SLC30A2 (solute carrier family 30 member 2): green, (monoallelic; Zinc deficiency, transient neonatal , MIM#608118; Disorders of zinc metabolism)
- SLC30A9 (solute carrier family 30 member 9): green, (biallelic; Birk-Landau-Perez syndrome (MIM#617595); Disorders of zinc metabolism) PMID:37041080
- SLC31A1 (solute carrier family 31 member 1): green, (biallelic; Neurodegeneration and seizures due to copper transport defect, MIM# 620306) PMID:35913762 PMID:36562171
- SLC33A1 (solute carrier family 33 member 1): green, (biallelic; Disorders of copper metabolism; Huppke-Brendel syndrome MONDO:0013772) PMID:31194315
- SLC39A13 (solute carrier family 39 member 13): green, (biallelic; Ehlers-Danlos syndrome, spondylocheirodysplastic type MONDO:0012873; Disorders of zinc metabolism)
- SLC39A14 (solute carrier family 39 member 14): green, (biallelic; hypermanganesemia with dystonia 2 MONDO:0014864; Disorders of magnesium metabolism)
- SLC39A4 (solute carrier family 39 member 4): green, (biallelic; acrodermatitis enteropathica MONDO:0008713; Disorders of zinc metabolism) PMID:19370757
- SLC39A8 (solute carrier family 39 member 8): green, (biallelic; SLC39A8-CDG MONDO:0014746; Other disorders of trace element metabolism)
- SLC40A1 (solute carrier family 40 member 1): green, (monoallelic; 606069 HEMOCHROMATOSIS, TYPE 4; HFE4) PMID:16351644 PMID:11431687
- STAB1 (stabilin 1): green, (biallelic; Hyperferritinemia, MIM# 620729) PMID:37490907 PMID:28052375
- STEAP3 (STEAP3 metalloreductase): red, (both monoallelic and biallelic; Severe congenital hypochromic anemia with ringed sideroblasts, MONDO:0014094) PMID:22031863 PMID:25515317
- TF (transferrin): green, (biallelic; 209300 Atransferrinemia; 209300 Atransferrinemia, Hypoferritinaemia) PMID:15466165 PMID:11110675
- TFR2 (transferrin receptor 2): green, (biallelic; 604250 Hemochromatosis, type 3; HFE3) PMID:11313241 PMID:10802645
- TFRC (transferrin receptor): amber, (biallelic; Disorders of iron metabolism; TFRC-related combined immunodeficiency MONDO:0014760) PMID:26642240
- TMPRSS6 (transmembrane serine protease 6): green, (biallelic; IRIDA; 206200 Iron-refractory iron deficiency anemia) PMID:19357398 PMID:18408718
- TRPM6 (transient receptor potential cation channel subfamily M member 6): green, (biallelic; Hypomagnesemia 1, intestinal MONDO:0011176, Disorders of magnesium metabolism) PMID:23942199

Panel: Metal Metabolism Disorders
This panel contains genes that cause inborn errors of molybdenum, copper, iron, manganese, zinc, selenium, and magnesium metabolism. This panel was based on the Genomics England/NHS Genomics Medicine Service 'Iron metabolism disorders' panel. It is part of the Metabolic Disorders Superpanel.
Parent terms: is a Metabolic disorders
